Organism: Danio rerio
Source: Alliance of Genome Resources disease annotations
Evidence codes: IEA electronic annotation

Associated genes (275):
- ep300a: implicated via orthology, IEA based on EP300 (Hsa)
- slc22a5: marker via orthology, IEA based on Slc22a5 (Rno)
- ucp3: marker via orthology, IEA based on Ucp3 (Rno)
- fas: marker via orthology, IEA based on FAS (Hsa), Fas (Rno)
- apoeb: implicated via orthology, IEA based on APOE (Hsa)
- htr2b: marker via orthology, IEA based on Htr2b (Rno)
- ptgis: implicated via orthology, IEA based on Ptgis (Rno)
- nppb: marker via orthology, IEA based on NPPB (Hsa)
- oprk1: marker via orthology, IEA based on Oprk1 (Rno)
- pde9aa: marker via orthology, IEA based on PDE9A (Hsa) | implicated via orthology, IEA based on Pde9a (Rno)
- myh6: marker via orthology, IEA based on MYH6 (Hsa), Myh6 (Rno)
- camk2d1: implicated via orthology, IEA based on Camk2d (Rno)
- ece1: marker via orthology, IEA based on ECE1 (Hsa), Ece1 (Rno) | implicated via orthology, IEA based on Ece1 (Rno)
- mstnb: marker via orthology, IEA based on Mstn (Rno)
- nos2b: marker via orthology, IEA based on Nos2 (Rno)
- plcd1b: implicated via orthology, IEA based on Plcd1 (Rno)
- zgc:153993: marker via orthology, IEA based on Bax (Rno)
- faslg: marker via orthology, IEA based on Faslg (Rno)
- nos1apa: marker via orthology, IEA based on Nos1ap (Rno)
- opa1: marker via orthology, IEA based on OPA1 (Hsa), Opa1 (Rno)
- gnaq: implicated via orthology, IEA based on GNAQ (Hsa), Gnaq (Mmu); IEA based on GNAQ (Hsa)
- eng: marker via orthology, IEA based on Eng (Rno)
- grk1a: implicated via orthology, IEA based on Grk1 (Rno)
- mmp2: marker via orthology, IEA based on MMP2 (Hsa), Mmp2 (Rno); IEA based on MMP2 (Hsa)
- nme2b.2: marker via orthology, IEA based on NME2 (Hsa)
- il6: marker via orthology, IEA based on Il6 (Rno)
- foxo1a: marker via orthology, IEA based on FOXO1 (Hsa)
- rrad: marker via orthology, IEA based on RRAD (Hsa)
- sox2ot (SOX2 overlapping transcript): marker via orthology, IEA based on SOX2-OT (Hsa)
- pgfa: implicated via orthology, IEA based on Pgf (Rno)
- med1: implicated via orthology, IEA based on Med1 (Mmu)
- caspb: marker via orthology, IEA based on Casp12 (Rno)
- adipoqb: marker via orthology, IEA based on ADIPOQ (Hsa)
- ucn1: marker via orthology, IEA based on UCN (Hsa)
- timp4.2: marker via orthology, IEA based on Timp4 (Rno)
- foxp1a: marker via orthology, IEA based on FOXP1 (Hsa)
- smyhc1: marker via orthology, IEA based on MYH6 (Hsa), Myh6 (Rno), Myh7 (Rno)
- parp1: implicated via orthology, IEA based on Parp1 (Rno)
- mmp30: marker via orthology, IEA based on MMP3 (Hsa)
- irx1a (iroquois homeobox 1a): implicated via orthology, IEA based on Irx1 (Rno)
- aoc2: marker via orthology, IEA based on AOC3 (Hsa)
- slc6a4b: implicated via orthology, IEA based on SLC6A4 (Hsa)
- myocd: implicated via orthology, IEA based on Myocd (Rno) | marker via orthology, IEA based on MYOCD (Hsa)
- srsf2b: implicated via orthology, IEA based on SRSF2 (Hsa)
- hif1ab: marker via orthology, IEA based on Hif1a (Rno)
- grk3: marker via orthology, IEA based on GRK3 (Hsa)
- il10: marker via orthology, IEA based on Il10 (Rno)
- prkcba: marker via orthology, IEA based on Prkcb (Rno)
- pth1a: marker via orthology, IEA based on PTH (Hsa)
- apoea: implicated via orthology, IEA based on APOE (Hsa)
- scn5lab: marker via orthology, IEA based on Scn5a (Rno)
- bnip3: implicated via orthology, IEA based on Bnip3 (Rno)
- srsf2a: implicated via orthology, IEA based on SRSF2 (Hsa)
- mtpn: implicated via orthology, IEA based on Mtpn (Mmu)
- prkcbb: marker via orthology, IEA based on Prkcb (Rno)
- pde9ac: marker via orthology, IEA based on PDE9A (Hsa) | implicated via orthology, IEA based on Pde9a (Rno)
- mylka: marker via orthology, IEA based on MYLK (Hsa)
- ccl38.1: marker via orthology, IEA based on Ccl2 (Rno)
- yy1b: implicated via orthology, IEA based on YY1 (Hsa)
- phf6: implicated via orthology, IEA based on PHF6 (Hsa)
- slc9a1a: implicated via orthology, IEA based on SLC9A1 (Hsa)
- ccl38.6: marker via orthology, IEA based on Ccl2 (Rno)
- foxp1b: marker via orthology, IEA based on FOXP1 (Hsa)
- adrb2b: implicated via orthology, IEA based on Adrb2 (Rno)
- atp2a2a: implicated via orthology, IEA based on Atp2a2 (Rno)
- gatm: marker via orthology, IEA based on GATM (Hsa)
- smc1al: implicated via orthology, IEA based on SMC1A (Hsa)
- edn1: implicated via orthology, IEA based on EDN1 (Hsa) | marker via orthology, IEA based on Edn1 (Rno); IEA based on EDN1 (Hsa)
- casq2 (calsequestrin 2): marker via orthology, IEA based on Casq2 (Rno)
- p2rx4b: marker via orthology, IEA based on P2rx4 (Rno)
- tnfb: marker via orthology, IEA based on TNF (Hsa) | implicated via orthology, IEA based on Tnf (Mmu)
- bcl2a (BCL2 apoptosis regulator a): marker via orthology, IEA based on Bcl2 (Rno)
- scn12aa: marker via orthology, IEA based on Scn5a (Rno)
- inhbab: marker via orthology, IEA based on Inhba (Rno); IEA based on INHBA (Hsa)
- cyp1a: marker via orthology, IEA based on Cyp1a2 (Rno)
- fth1a: marker via orthology, IEA based on Fth1 (Rno)
- slc8a1b: marker via orthology, IEA based on Slc8a1 (Rno)
- erbb4a: marker via orthology, IEA based on Erbb4 (Rno)
- timd4: marker via orthology, IEA based on Havcr1 (Rno)
- mmp14b: marker via orthology, IEA based on Mmp14 (Rno)
- tnfa (tumor necrosis factor a (TNF superfamily, member 2)): implicated via orthology, IEA based on Tnf (Mmu), Tnf (Rno) | marker via orthology, IEA based on Tnf (Rno); IEA based on TNF (Hsa)
- ep300b (EP300 lysine acetyltransferase b): implicated via orthology, IEA based on EP300 (Hsa)
- ogt.1: marker via orthology, IEA based on Ogt (Rno)
- hif1aa: marker via orthology, IEA based on Hif1a (Rno)
- il17a/f3: implicated via orthology, IEA based on Il17a (Rno)
- plcd1a: implicated via orthology, IEA based on Plcd1 (Rno)
- si:ch211-226m16.2: marker via orthology, IEA based on CHI3L1 (Hsa)
- adrb1: implicated via orthology, IEA based on ADRB1 (Hsa), Adrb1 (Rno)
- tnfrsf1b: implicated via orthology, IEA based on TNFRSF1B (Hsa)
- mmp13b: marker via orthology, IEA based on Mmp13 (Rno)
- smc1a: implicated via orthology, IEA based on SMC1A (Hsa)
- creb1b: implicated via orthology, IEA based on Creb1 (Rno)
- igf1: marker via orthology, IEA based on Igf1 (Rno)
- opcml: marker via orthology, IEA based on NTM (Hsa)
- dio3b: marker via orthology, IEA based on Dio3 (Rno)
- cbx6b: marker via orthology, IEA based on Nptxr (Rno)
- foxo1b: marker via orthology, IEA based on FOXO1 (Hsa)
- sod2: implicated via orthology, IEA based on Sod2 (Mmu)
- lgals3a: marker via orthology, IEA based on Lgals3 (Rno)
- uts2a: marker via orthology, IEA based on UTS2 (Hsa)
- esrra: marker via orthology, IEA based on ESRRA (Hsa)
- arrb1 (arrestin, beta 1): implicated via orthology, IEA based on Arrb1 (Rno)
- srfb: marker via orthology, IEA based on SRF (Hsa)
- caspbl (caspase b, like): marker via orthology, IEA based on Casp12 (Rno)
- uts2b: marker via orthology, IEA based on UTS2 (Hsa)
- cd40lg: marker via orthology, IEA based on CD40LG (Hsa)
- cxcr4b: implicated via orthology, IEA based on Cxcr4 (Mmu)
- csrp3: implicated via orthology, IEA based on Csrp3 (Mmu)
- apoa1a: marker via orthology, IEA based on APOA1 (Hsa)
- il17a/f2: implicated via orthology, IEA based on Il17a (Rno)
- rapgef3: marker via orthology, IEA based on RAPGEF3 (Hsa)
- scn8ab: marker via orthology, IEA based on Scn8a (Rno)
- pde9ab: marker via orthology, IEA based on PDE9A (Hsa)
- ace2 (angiotensin converting enzyme 2): marker via orthology, IEA based on ACE2 (Hsa) | implicated via orthology, IEA based on Ace2 (Mmu)
- pth1b: marker via orthology, IEA based on PTH (Hsa)
- agxt2: implicated via orthology, IEA based on AGXT2 (Hsa)
- timp2a: marker via orthology, IEA based on Timp2 (Rno)
- agtr1b: implicated via orthology, IEA based on Agtr1a (Rno)
- admb: implicated via orthology, IEA based on Adm (Rno)
- inhbaa: marker via orthology, IEA based on INHBA (Hsa); IEA based on Inhba (Rno)
- hmgb1a: implicated via orthology, IEA based on Hmgb1 (Rno) | marker via orthology, IEA based on HMGB1 (Hsa)
- pdyn: marker via orthology, IEA based on Pdyn (Rno)
- th (tyrosine hydroxylase): marker via orthology, IEA based on Th (Rno)
- calr: implicated via orthology, IEA based on Calr (Mmu)
- mmp9: marker via orthology, IEA based on MMP9 (Hsa), Mmp9 (Rno) | implicated via orthology, IEA based on Mmp9 (Rno)
- mtor: marker via orthology, IEA based on MTOR (Hsa)
- ncam1a (neural cell adhesion molecule 1a): marker via orthology, IEA based on Ncam1 (Rno)
- ren: marker via orthology, IEA based on REN (Hsa)
- ryr2a: implicated via orthology, IEA based on Ryr2 (Rno)
- dre-mir-21-2: marker via orthology, IEA based on MIR21 (Hsa)
- acanb: marker via orthology, IEA based on Acan (Rno)
- fxyd3: marker via orthology, IEA based on Fxyd1 (Rno)
- ppargc1a: marker via orthology, IEA based on Ppargc1a (Rno) | implicated via orthology, IEA based on Ppargc1a (Mmu)
- fkbp1b: marker via orthology, IEA based on Fkbp1b (Rno)
- ccl35.2: marker via orthology, IEA based on Ccl2 (Rno)
- nme2b.1: marker via orthology, IEA based on NME2 (Hsa)
- endog: marker via orthology, IEA based on Endog (Rno)
- fosab: marker via orthology, IEA based on Fos (Rno)
- cyp11c1: marker via orthology, IEA based on Cyp11b2 (Rno)
- adipoqa (adiponectin, C1Q and collagen domain containing, a): marker via orthology, IEA based on ADIPOQ (Hsa)
- chrna4b (cholinergic receptor, nicotinic, alpha 4b): marker via orthology, IEA based on Chrna4 (Rno)
- dyrk1aa: implicated via orthology, IEA based on Dyrk1a (Rno)
- nos1: marker via orthology, IEA based on Nos1 (Rno)
- fth1b: marker via orthology, IEA based on Fth1 (Rno)
- ccr2: implicated via orthology, IEA based on CCR2 (Hsa)
- il6r: marker via orthology, IEA based on Il6r (Rno)
- agtr2: marker via orthology, IEA based on Agtr2 (Rno)
- creb1a: implicated via orthology, IEA based on Creb1 (Rno)
- smyhc2: marker via orthology, IEA based on MYH6 (Hsa), Myh6 (Rno), Myh7 (Rno)
- ryr1a: implicated via orthology, IEA based on RYR1 (Hsa)
- adra2c: implicated via orthology, IEA based on ADRA2C (Hsa)
- myh7l: marker via orthology, IEA based on Myh7 (Rno)
- scn8aa: marker via orthology, IEA based on Scn8a (Rno)
- dyrk1ab (dual-specificity tyrosine-(Y)-phosphorylation regulated kinase 1A, b): implicated via orthology, IEA based on Dyrk1a (Rno)
- htr2aa: implicated via orthology, IEA based on Htr2a (Rno)
- slc22a4: marker via orthology, IEA based on Slc22a5 (Rno)
- hbegfa: implicated via orthology, IEA based on HBEGF (Hsa)
- birc5a: marker via orthology, IEA based on Birc5 (Rno)
- ampd1: implicated via orthology, IEA based on AMPD1 (Hsa)
- nos2a (nitric oxide synthase 2a, inducible): marker via orthology, IEA based on Nos2 (Rno)
- pln1: implicated via orthology, IEA based on Pln (Rno)
- pla2g7: marker via orthology, IEA based on PLA2G7 (Hsa)
- myh7: marker via orthology, IEA based on MYH6 (Hsa), Myh6 (Rno)
- alox12: marker via orthology, IEA based on Alox12 (Rno), Alox15 (Rno)
- havcr1 (hepatitis A virus cellular receptor 1): marker via orthology, IEA based on HAVCR1 (Hsa)
- gnb1a: implicated via orthology, IEA based on GNB1 (Hsa)
- smyhc3: marker via orthology, IEA based on MYH6 (Hsa), Myh6 (Rno), Myh7 (Rno)
- prkcaa: marker via orthology, IEA based on Prkca (Rno)
- foxc1a: marker via orthology, IEA based on FOXC1 (Hsa)
- dre-mir-21-1: marker via orthology, IEA based on MIR21 (Hsa)
- ucn3l: marker via orthology, IEA based on UCN2 (Hsa)
- rac1b: implicated via orthology, IEA based on Rac1 (Rno)
- pld2 (phospholipase D2): marker via orthology, IEA based on Pld2 (Rno)
- hbegfb (heparin binding EGF like growth factor b): implicated via orthology, IEA based on HBEGF (Hsa)
- mstna: marker via orthology, IEA based on Mstn (Rno)
- mmp14a: marker via orthology, IEA based on Mmp14 (Rno)
- sele: marker via orthology, IEA based on Selp (Rno)
- corin: marker via orthology, IEA based on Corin (Rno)
- calr3a: implicated via orthology, IEA based on Calr (Mmu)
- sra1: marker via orthology, IEA based on SRA1 (Hsa)
- nme2a: marker via orthology, IEA based on NME2 (Hsa)
- apln (apelin): marker via orthology, IEA based on APLN (Hsa), Apln (Rno) | implicated via orthology, IEA based on Apln (Rno)
- prkacaa: implicated via orthology, IEA based on PRKACA (Hsa)
- chek2: marker via orthology, IEA based on CHEK2 (Hsa)
- cyp4f3: marker via orthology, IEA based on Cyp4f5 (Rno)
- slc22a21: marker via orthology, IEA based on Slc22a5 (Rno)
- nr3c1: implicated via orthology, IEA based on Nr3c1 (Rno)
- baxa: marker via orthology, IEA based on Bax (Rno)
- timp4.3: marker via orthology, IEA based on Timp4 (Rno)
- adrb3a: marker via orthology, IEA based on ADRB3 (Hsa)
- adora1b: implicated via orthology, IEA based on ADORA1 (Hsa)
- fto: marker via orthology, IEA based on FTO (Hsa)
- cbl: marker via orthology, IEA based on CBL (Hsa) | implicated via orthology, IEA based on CBL (Hsa)
- ngfrb: marker via orthology, IEA based on Ngfr (Rno)
- cxcr4a: implicated via orthology, IEA based on Cxcr4 (Mmu)
- cflara: marker via orthology, IEA based on CFLAR (Hsa)
- becn1: marker via orthology, IEA based on Becn1 (Rno)
- fads2: marker via orthology, IEA based on Fads1 (Rno), Fads2 (Rno) | implicated via orthology, IEA based on Fads2 (Rno)
- htr2ab: implicated via orthology, IEA based on Htr2a (Rno)
- si:ch73-383l1.1: marker via orthology, IEA based on Erbb4 (Rno)
- nptxrb: marker via orthology, IEA based on Nptxr (Rno)
- cat (catalase): marker via orthology, IEA based on CAT (Hsa)
- prkacab: implicated via orthology, IEA based on PRKACA (Hsa)
- ezh2: implicated via orthology, IEA based on EZH2 (Hsa)
- selp (selectin P): marker via orthology, IEA based on Selp (Rno)
- erbb4b: marker via orthology, IEA based on Erbb4 (Rno)
- epob: implicated via orthology, IEA based on EPO (Hsa)
- ccn1: marker via orthology, IEA based on CCN1 (Hsa)
- postnb (periostin, osteoblast specific factor b): marker via orthology, IEA based on POSTN (Hsa)
- il17a/f1: implicated via orthology, IEA based on Il17a (Rno)
- rbp4: marker via orthology, IEA based on RBP4 (Hsa)
- ucp2: marker via orthology, IEA based on Ucp2 (Rno)
- hmox1a: implicated via orthology, IEA based on Hmox1 (Rno)
- nfe2l2a: marker via orthology, IEA based on Nfe2l2 (Rno)
- rac1a: implicated via orthology, IEA based on Rac1 (Rno)
- ppp2cab: marker via orthology, IEA based on PPP2CA (Hsa)
- prkcab: marker via orthology, IEA based on Prkca (Rno)
- slc8a1a: marker via orthology, IEA based on Slc8a1 (Rno)
- ppp2caa: marker via orthology, IEA based on PPP2CA (Hsa)
- slc9a1b: implicated via orthology, IEA based on SLC9A1 (Hsa)
- foxc1b: marker via orthology, IEA based on FOXC1 (Hsa)
- casp3b: marker via orthology, IEA based on Casp3 (Rno)
- cs: implicated via orthology, IEA based on Cs (Rno)
- eya4: implicated via orthology, IEA based on EYA4 (Hsa)
- rnls: marker via orthology, IEA based on Rnls (Rno)
- lgals3b: marker via orthology, IEA based on Lgals3 (Rno)
- yy1a: implicated via orthology, IEA based on YY1 (Hsa)
- casp3a: marker via orthology, IEA based on Casp3 (Rno)
- caspa: marker via orthology, IEA based on CASP1 (Hsa), Casp12 (Rno)
- timp2b: marker via orthology, IEA based on Timp2 (Rno)
- sox2: implicated via orthology, IEA based on Sox2 (Rno)
- postna: implicated via orthology, IEA based on Postn (Rno) | marker via orthology, IEA based on POSTN (Hsa)
- slc6a4a: implicated via orthology, IEA based on SLC6A4 (Hsa)
- ramp2: marker via orthology, IEA based on Ramp2 (Rno)
- dnmt1: marker via orthology, IEA based on Dnmt1 (Rno)
- npy (neuropeptide Y): marker via orthology, IEA based on Npy (Rno)
- grk5l (G protein-coupled receptor kinase 5 like): marker via orthology, IEA based on GRK5 (Hsa)
- epoa: implicated via orthology, IEA based on EPO (Hsa)
- lepr (leptin receptor): implicated via orthology, IEA based on Lepr (Rno)
- ddr1: marker via orthology, IEA based on Ddr1 (Rno)
- fosaa: marker via orthology, IEA based on Fos (Rno)
- foxp4: marker via orthology, IEA based on FOXP4 (Hsa)
- nppa: marker via orthology, IEA based on NPPA (Hsa)
- cacna1c: implicated via orthology, IEA based on CACNA1C (Hsa)
- kcnk2b: marker via orthology, IEA based on Kcnk2 (Rno)
- dynll1 (dynein, light chain, LC8-type 1): marker via orthology, IEA based on Dynll1 (Rno)
- mylkb: marker via orthology, IEA based on MYLK (Hsa)
- srfa: marker via orthology, IEA based on SRF (Hsa)
- apoa1b: marker via orthology, IEA based on APOA1 (Hsa)
- hamp: marker via orthology, IEA based on HAMP (Hsa)
- prkar2ab: implicated via orthology, IEA based on PRKAR2A (Hsa)
- nisch: implicated via orthology, IEA based on NISCH (Hsa)
- mdh2: implicated via orthology, IEA based on Mdh2 (Rno)
- ntrk2a: marker via orthology, IEA based on Ntrk2 (Rno)
- grp: marker via orthology, IEA based on GRP (Hsa)
- gnb1b (G protein subunit beta 1b): implicated via orthology, IEA based on GNB1 (Hsa)
- cdk9: marker via orthology, IEA based on CDK9 (Hsa)
- p2rx4a (purinergic receptor P2X, ligand-gated ion channel, 4a): marker via orthology, IEA based on P2rx4 (Rno)
- tomm70 (translocase of outer mitochondrial membrane 70): implicated via orthology, IEA based on Tomm70 (Rno) | marker via orthology, IEA based on TOMM70 (Hsa)
- ccr11.1: implicated via orthology, IEA based on CCR2 (Hsa)
- myod1: implicated via orthology, IEA based on Myod1 (Rno)
- hp: marker via orthology, IEA based on Hp (Rno)
- ryr2b: implicated via orthology, IEA based on Ryr2 (Rno)
- dio3a: marker via orthology, IEA based on Dio3 (Rno)
- adrb3b: marker via orthology, IEA based on ADRB3 (Hsa), Adrb3 (Rno)
- cst3: marker via orthology, IEA based on CST3 (Hsa)
- agt: marker via orthology, IEA based on AGT (Hsa); IEA based on Agt (Rno) | implicated via orthology, IEA based on AGT (Hsa)
- erbb2: marker via orthology, IEA based on Erbb2 (Rno)
- fosl1a: marker via orthology, IEA based on Fosl1 (Rno)
- ryr1b: implicated via orthology, IEA based on RYR1 (Hsa)
- ncam1b: marker via orthology, IEA based on Ncam1 (Rno)
- prkar2aa (protein kinase, cAMP-dependent, regulatory, type II, alpha A): implicated via orthology, IEA based on PRKAR2A (Hsa)
- hmgb1b (high mobility group box 1b): implicated via orthology, IEA based on Hmgb1 (Rno) | marker via orthology, IEA based on HMGB1 (Hsa)
- adrb2a: implicated via orthology, IEA based on Adrb2 (Rno)
- camk2d2: implicated via orthology, IEA based on Camk2d (Rno)

Further genes annotated to more specific terms (56):
- abcc8b (ATP binding cassette subfamily C member 8b)
- ace (angiotensin I converting enzyme (peptidyl-dipeptidase A) 1)
- acsl3a (acyl-CoA synthetase long chain family member 3a)
- acsl3b (acyl-CoA synthetase long chain family member 3b)
- adora2aa (adenosine A2a receptor a)
- adora2ab (adenosine A2a receptor b)
- adra2b (adrenoceptor alpha 2B)
- ank2a (ankyrin 2a, neuronal)
- ank2b (ankyrin 2b, neuronal)
- apoba (apolipoprotein Ba)
- apobb.1 (apolipoprotein Bb, tandem duplicate 1)
- apobb.2 (apolipoprotein Bb, tandem duplicate 2)
- atg7 (ATG7 autophagy related 7 homolog (S. cerevisiae))
- atp13a3 (ATPase 13A3)
- bmpr2a (bone morphogenetic protein receptor type 2a)
- bmpr2b (bone morphogenetic protein receptor type 2b)
- capns1a (calpain, small subunit 1 a)
- capns1b (calpain, small subunit 1 b)
- cav1 (caveolin 1)
- ccl35.1 (chemokine (C-C motif) ligand 35, duplicate 1)
- ckba (creatine kinase, brain a)
- ckbb (creatine kinase, brain b)
- ckma (creatine kinase, M-type a)
- ckmb (creatine kinase, M-type b)
- f2 (coagulation factor II, thrombin)
- fbxo32 (F-box protein 32)
- fgfr2 (fibroblast growth factor receptor 2)
- hsp70.1 (heat shock cognate 70-kd protein, tandem duplicate 1)
- hsp70.3 (heat shock cognate 70-kd protein, tandem duplicate 3)
- hsp70l (heat shock cognate 70-kd protein, like)
- hspa1b (heat shock protein family A (Hsp70) member 1B)
- id1 (inhibitor of DNA binding 1, HLH protein)
- itgb3a (integrin subunit beta 3a)
- itgb3b (integrin subunit beta 3b)
- itpr1a (inositol 1,4,5-trisphosphate receptor, type 1a)
- itpr1b (inositol 1,4,5-trisphosphate receptor, type 1b)
- kcnk3a (potassium two pore domain channel subfamily K member 3a)
- kcnk3b (potassium two pore domain channel subfamily K member 3b)
- kng1 (kininogen 1)
- mfn1a (mitofusin 1a)
- mfn1b (mitofusin 1b)
- mfn2 (mitofusin 2)
- ppa2 (inorganic pyrophosphatase 2)
- pparg (peroxisome proliferator-activated receptor gamma)
- slc9a3.1 (solute carrier family 9 member A3, tandem duplicate 1)
- slc9a3.2 (solute carrier family 9 member A3, tandem duplicate 2)
- smad9 (SMAD family member 9)
- sox17 (SRY-box transcription factor 17)
- trim63a (tripartite motif containing 63a)
- trim63b (tripartite motif containing 63b)
- trpm4a (transient receptor potential cation channel, subfamily M, member 4a)
- trpm4b.1 (transient receptor potential cation channel, subfamily M, member 4b, tandem duplicate 1)
- trpm4b.2 (transient receptor potential cation channel, subfamily M, member 4b, transient receptor potential cation channel, subfamily M, member 4b, tandem duplicate 2)
- vip (vasoactive intestinal peptide)
- vipb (vasoactive intestinal peptide b)
- zgc:64002 (zgc:64002)

Disease: congestive heart failure
A heart disease that is characterized by any structural or functional cardiac disorder that impairs the ability of the heart to fill with or pump a sufficient amount of blood throughout the body.
Identifier: DOID:6000
Synonyms: Cardiac Failure; CHF; congestive cardiac failure; congestive heart disease; Heart Decompensation; Heart Failure
Parent terms: is a heart disease
Child terms with annotated genes: cardiac arrest (26); Cor pulmonale (31); Ventricular Dysfunction (14); systolic heart failure (5); diastolic heart failure (2)
